# Charcot-Marie-Tooth disease type 2A1

Organism: Homo sapiens
Source: Alliance of Genome Resources disease annotations
Evidence codes: IAGP association of genotype and phenotype; IEA electronic annotation

A Charcot-Marie-Tooth disease type 2 that has material basis in heterozygous mutation in the KIF1B gene on chromosome 1p36.

Associated genes (1):
- KIF1B (kinesin family member 1B): implicated, IAGP PMID:11389829; IAGP | implicated via orthology, IEA based on Kif1b (Mmu)

Identifier: DOID:0110154
Synonyms: Charcot-Marie-Tooth disease, axonal, autosomal dominant, type 2A1; Charcot-Marie-Tooth disease, axonal, type 2A1; Charcot-Marie-Tooth disease, neuronal, type 2A1; Charcot-Marie-Tooth neuropathy type 2A1; CMT2A1; hereditary motor and sensory neuropathy IIA1
Parent terms: is a autosomal dominant disease; is a Charcot-Marie-Tooth Disease, Type 2A
